PD232376
Homo sapiens, Probes & Drugs

Targets (6):
- GAA (alpha glucosidase): biochemical pActivity 4.55
- TDP1 (tyrosyl-DNA phosphodiesterase 1): biochemical pActivity 4.5
- MAPT (microtubule associated protein tau): biochemical pActivity 4.85
- TSHR (thyroid stimulating hormone receptor): biochemical pActivity 4.7
- HTT (huntingtin): biochemical pActivity 5.25
- LEF: biochemical pActivity 5.4
